Gene list: HP_ANTI_THYROID_ANTIBODY_POSITIVITY
Species: Homo sapiens
Database: MSigDB 2026.2.Hs, Human Phenotype Ontology
Description: Anti-thyroid antibody positivity. The presence of autoantibodies (immunoglobulins) in the blood circulation that react against one or more components on the thyroid. []
Exact source: HP:0430050

Members (21):
ADA, AIRE, CARD10, CD274, CDK4, DOCK11, FCGR2C, FOXE1, FOXP3, GLIS3, ITCH, LYN, NFKB2, POMP, PTCRA, RASGRP1, RFC4, TG, THRB, TRAF3, TSHR
